# mitochondrial complex IV deficiency, nuclear type 21

Organism: Homo sapiens
Source: GenCC gene-disease validity submissions

Genes (1):
- COXFA4 (cytochrome c oxidase associated subunit FA4): strong (autosomal recessive, PanelApp Australia) PMID:23746447 PMID:28988874

Identifier: MONDO:0033656
